# estrogen receptor-positive breast cancer

Organism: Drosophila melanogaster
Source: Alliance of Genome Resources disease annotations
Evidence codes: IEA electronic annotation

A hormone receptor-positive breast cancer that is characterized by the presence of estrogen receptors.

Associated genes (2):
- Meltrin (meltrin): implicated via orthology, IEA based on ADAM28 (Hsa)
- Art4 (Arginine methyltransferase 4): marker via orthology, IEA based on CARM1 (Hsa)

Identifier: DOID:0060075
Parent terms: is a hormone receptor-positive breast cancer
